Organism: Danio rerio
Source: FishEnrichr library GO Biological Process GeneRIF Predicted zscore
Set type: genes predicted for the term from their co-expression with genes already linked to it

Genes (90):
- esco2 (establishment of sister chromatid cohesion N-acetyltransferase 2)
- nucleolin (nucleolin multifunctional protein)
- dtl (denticleless E3 ubiquitin protein ligase adapter)
- nolc1 (nucleolar and coiled-body phosphoprotein 1)
- ctnna1 (catenin alpha 1)
- gpc4 (glypican 4)
- akt2 (AKT serine/threonine kinase 2)
- snu13b (SNU13 homolog, small nuclear ribonucleoprotein b (U4/U6.U5))
- prmt6 (protein arginine methyltransferase 6)
- foxi1 (forkhead box i1)
- actl6a (actin like 6A)
- snai1a (snail family zinc finger 1a)
- prpf8 (pre-mRNA processing factor 8)
- nop10 (NOP10 ribonucleoprotein homolog (yeast))
- slc16a1b (solute carrier family 16 member 1b)
- rad21a (RAD21 cohesin complex component a)
- ctnnb2 (catenin, beta 2)
- her1 (hairy-related 1)
- pes1 (pescadillo ribosomal biogenesis factor 1)
- gar1 (GAR1 ribonucleoprotein)
- rock2a (rho-associated, coiled-coil containing protein kinase 2a)
- unga (uracil DNA glycosylase a)
- cxadr (CXADR cell adhesion molecule)
- prim1 (DNA primase subunit 1)
- racgap1 (Rac GTPase activating protein 1)
- nusap1 (nucleolar and spindle associated protein 1)
- nanog (nanog homeobox)
- hdac1 (histone deacetylase 1)
- ryk (receptor like tyrosine kinase)
- elavl1a (ELAV like RNA binding protein 1a)
- smarca4a (SWI/SNF related BAF chromatin remodeling complex subunit ATPase 4a)
- smo (smoothened, frizzled class receptor)
- arf1 (ARF GTPase 1)
- yap1 (Yes1 associated transcriptional regulator)
- mthfd1b (methylenetetrahydrofolate dehydrogenase (NADP+ dependent) 1b)
- ncapd2 (non-SMC condensin I complex, subunit D2)
- rarab (retinoic acid receptor, alpha b)
- fzd7a (frizzled class receptor 7a)
- ybx1 (Y box binding protein 1)
- dhfr (dihydrofolate reductase)
- dpy30 (dpy-30 histone methyltransferase complex regulatory subunit)
- wee1 (WEE1 G2 checkpoint kinase)
- cdk1 (cyclin dependent kinase 1)
- eif4ebp3l (eukaryotic translation initiation factor 4E binding protein 3, like)
- sall4 (spalt-like transcription factor 4)
- cdc25b (cell division cycle 25B)
- fbl (fibrillarin rRNA 2'-O-methyltransferase)
- ddx27 (DEAD-box helicase 27)
- etv4 (ETS variant transcription factor 4)
- aurkb (aurora kinase B)
- hes3 (hes family bHLH transcription factor 3)
- hells (helicase, lymphoid specific)
- ncaph (non-SMC condensin I complex, subunit H)
- ssrp1a (structure specific recognition protein 1a)
- pou5f3 (POU domain, class 5, transcription factor 3)
- cdk2 (cyclin dependent kinase 2)
- smad5 (SMAD family member 5)
- efnb2b (ephrin B2b)
- cdx4 (caudal type homeobox 4)
- gata6 (GATA binding protein 6)
- ajuba (ajuba LIM protein)
- gsc (goosecoid)
- selenoh (selenoprotein H)
- lft1 (lefty1)
- wls (Wnt ligand secretion mediator)
- cad (carbamoyl-phosphate synthetase 2, aspartate transcarbamylase, and dihydroorotase)
- vangl2 (VANGL planar cell polarity protein 2)
- ddx46 (DEAD-box helicase 46)
- gspt1l (G1 to S phase transition 1, like)
- fgf3 (fibroblast growth factor 3)
- ctcf (CCCTC-binding factor (zinc finger protein))
- smyd5 (SMYD family member 5)
- aurka (aurora kinase A)
- pard6gb (par-6 family cell polarity regulator gamma b)
- cdt1 (chromatin licensing and DNA replication factor 1)
- pcna (proliferating cell nuclear antigen)
- plk1 (polo-like kinase 1 (Drosophila))
- panx1a (pannexin 1a)
- dld (deltaD)
- ror2 (receptor tyrosine kinase-like orphan receptor 2)
- uhrf1 (ubiquitin-like with PHD and ring finger domains 1)
- dvl2 (dishevelled segment polarity protein 2)
- sae1 (SUMO1 activating enzyme subunit 1)
- ruvbl2 (RuvB-like AAA ATPase 2)
- metap2b (methionyl aminopeptidase 2b)
- hcfc1a (host cell factor C1a)
- ddx39ab (DExD-box helicase 39Ab)
- utp25 (UTP25 small subunit processor component)
- alcamb (activated leukocyte cell adhesion molecule b)
- ttk (ttk protein kinase)

Set: protein export from nucleus (GO:0006611)
